Gene set: abnormal aggressive, impulsive or violent behavior
Species: Homo sapiens
Database: Harmonizome dataset HPO Gene-Disease Associations
Link: http://compbio.charite.de/hpoweb/showterm?id=HP:0006919
Set type: phenotype
Association: gene-phenotype associations by mapping disease genes to disease phenotypes
Measurement: association by data aggregation

Genes (101):
ABCA12 ADSL AFF2 ALDH5A1 AMT ANK3 AP1S2 ATP13A2 ATRX BCOR C19orf12 CCT5 CEP152 CHD7 CHMP2B CREBBP DEAF1 DHCR7 DNMT1 DPAGT1 ECM1 EHMT1 FIG4 FLII FMR1
FOXP1 GABRD GATA1 GCSH GJB2 GLDC GRIA3 HDAC4 HERC2 HSD17B10 INPP5E KCNAB2 KCNT1 KDM5C KMT2A KNL1 LEPR LINS1 LORICRIN MAN1B1 MANBA MAOA MBD5 MECP2 MED12
MGAT2 NAA10 NAGLU NAGS NDE1 NDP NGF NIPBL NSDHL NTRK1 OCRL PAH PAK3 PCDH19 PIGL PLA2G6 PRDM16 PRNP PRODH RAI1 RBBP8 RPS6KA3 SATB2 SEMA3E SHANK3
SKI SLC52A2 SLC6A8 SLITRK1 SMARCA2 SPAST SPR SYN1 TBP TBX1 TCF4 TMCO1 TMEM231 TREM2 TTC19 TTI2 TYROBP UBE2A UQCC2 UROC1 UROS USP9X VPS13A WDR45 WDR62
ZBTB20
